Phenotype: abnormal protein localization to mitotic spindle pole body
Species: Schizosaccharomyces pombe
Database: PomBase single-locus phenotype annotations
Description: A cell phenotype observed in the vegetative growth phase of the life cycle in which the localization of a protein to the mitotic spindle pole body is abnormal.
Identifier: FYPO:0000939
Synonyms: abnormal protein localisation to mitotic spindle pole body; abnormal protein localization to mitotic SPB; abnormal protein localization to spindle pole body during vegetative growth
Parent terms: is a abnormal protein localization during vegetative growth
Child terms with annotated genes: decreased protein localization to mitotic spindle pole body (33); abolished protein localization to mitotic spindle pole body (34); increased duration of protein localization to mitotic spindle pole body (13); abnormal asymmetric protein localization, with protein localized to both mitotic spindle pole bodies (20); increased protein localization to mitotic spindle pole body (14); abnormal protein localization to mitotic spindle pole body during anaphase B (1); premature protein localization to mitotic spindle pole body (4); delayed onset of protein localization to mitotic spindle pole body (3); decreased duration of protein localization to mitotic spindle pole body (1)

Genes whose perturbation gives this phenotype (4):
- plo1 (Polo kinase Plo1): plo1-as8 (amino_acid_mutation, Not assayed or wild type, microscopy) PMID:34133218
- cut12 (protein Cut12): cut12-1 (partial_amino_acid_deletion, Not assayed or wild type, microscopy) PMID:34133218
- sad1 (protein Sad1): sad1.1 (amino_acid_mutation, Not assayed or wild type, microscopy) PMID:34133218
- cut11 (spindle pole body docking protein Cut11): cut11-1 (amino_acid_mutation, Not assayed or wild type, microscopy) PMID:34133218

Further genes annotated to more specific terms (65):
alp16, alp4, alp5, alp6, alp7, ark1, bgs1, bqt4, byr4, cam1, cdc11, cdc12, cdc13, cdc14, cdc16, cdc2, cdc25, cdc7, cid12, clp1, cmp7, csc1, csc2, csc3, csc4,
csi1, csi2, cut7, dhc1, dic1, did4, dlc1, dli1, dma1, dnt1, etd1, fim1, fin1, gfh1, gtb1, hhp1, klp9, kms2, lem2, mad1, mad2, mis12, mob1, mzt1, nda3,
nuf2, paa1, par1, pcp1, ppa3, ppc89, sid1, sid2, sid4, sim4, sld5, spg1, vps24, vps32, wis1
